Organism: Homo sapiens
Source: Rat Genome Database disease ontology annotations
Evidence codes: EXP inferred from experiment; IAGP association of genotype and phenotype

Genes annotated directly (1):
- ALAS2 (5'-aminolevulinate synthase 2): EXP from CTD PMID:18637800; IAGP from ClinVar; IAGP from OMIM; 7 more | onset, IAGP PMID:11110715; IAGP PMID:7560104

Disease: sideroblastic anemia 1
A sideoblastic anemia that is characterized by the presence of microcytic hypochromic anemia and iron overload, and has material basis in X-linked inheritance of mutation in the ALAS2 gene that enocdes aminolevulinic acid synthase that catalyzes the first step in heme production.
Identifier: DOID:0060063
Synonyms: ANH1; congenital sideroblastic anaemia; Erythroid 5-Aminolevulinate Synthase Deficiency; Hereditary Iron-Loading Anemia; hereditary sideroblastic anemia; sex-linked hypochromic sideroblastic anemia
Parent terms: is a hypochromic microcytic anemia; is a X-linked recessive disease; is a sideroblastic anemia
